regulation of endoribonuclease activity
Homo sapiens, miEAA, miRPathDB GO Biological process mature

microRNAs (3):
hsa-miR-144-3p, hsa-miR-4428, hsa-miR-4682
